# supraglottis neoplasm

Organism: Homo sapiens
Source: Harmonizome dataset DISEASES Text-mining Gene-Disease Association Evidence Scores
Set type: disease
Association: gene-disease associations from automated text-mining of biomedical literature
Measurement: association by text-mining

Genes (10):
- PDPN (podoplanin)
- PGRMC1 (progesterone receptor membrane component 1)
- MAEA (macrophage erythroblast attacher, E3 ubiquitin ligase)
- SCN10A (sodium voltage-gated channel alpha subunit 10)
- GSTT1 (glutathione S-transferase theta 1)
- GSTT4 (glutathione S-transferase theta 4)
- BCL2 (BCL2 apoptosis regulator)
- APP (amyloid beta precursor protein)
- ENO2 (enolase 2)
- SMUG1 (single-strand-selective monofunctional uracil-DNA glycosylase 1)
